calcitonin binding
Canis lupus familiaris, Gene Ontology annotations

Binding to calcitonin, a peptide hormone responsible for reducing serum calcium levels by inhibiting osteoclastic bone reabsorption and promoting renal calcium excretion. It is synthesized and released by the C cells of the thyroid.

Identifier: GO:0032841
Parent terms: is a calcitonin family binding
Aspect: molecular function
Evidence codes: IEA electronic annotation

Genes annotated directly (1):
- CALCR (calcitonin receptor): enables, IEA
